Organism: Homo sapiens
Source: Harmonizome dataset GAD Gene-Disease Associations
Set type: disease
Association: gene-disease associations curated from genetic association studies
Measurement: genetic association by data aggregation from genome-wide association and other genetic association studies

Genes (23):
ADRA2A, ADRA2C, CCK, FGFR4, GNB3, HTR2A, IFNA1, IFNG, IL10, IL1A, IL1B, IL1R1, IL1RN, IL2, IL4, IL6, OXT, OXTR, SCN5A, SLC6A4, TGFA, TGFB1, TNF

Set: irritable bowel syndrome
A syndrome that is a functional bowel disorder characterized by chronic abdominal pain, discomfort, bloating, and alteration of bowel habits in the absence of any detectable organic cause. (Human Disease Ontology, DOID_9778)
